Organism: Homo sapiens
Source: miEAA, miRTarBase mature

microRNAs (47):
hsa-miR-106a-5p, hsa-miR-106b-5p, hsa-miR-124-3p, hsa-miR-130b-3p, hsa-miR-1468-3p, hsa-miR-17-5p, hsa-miR-193b-3p, hsa-miR-20a-3p, hsa-miR-20a-5p, hsa-miR-20b-5p, hsa-miR-217-5p, hsa-miR-3065-5p, hsa-miR-3191-5p, hsa-miR-329-3p, hsa-miR-34a-5p, hsa-miR-3529-3p, hsa-miR-3606-3p, hsa-miR-3609, hsa-miR-362-3p, hsa-miR-3688-3p, hsa-miR-4434, hsa-miR-4516, hsa-miR-4531, hsa-miR-4635, hsa-miR-4694-3p,
hsa-miR-4698, hsa-miR-4729, hsa-miR-4796-3p, hsa-miR-513a-3p, hsa-miR-513c-3p, hsa-miR-519a-3p, hsa-miR-519b-3p, hsa-miR-519c-3p, hsa-miR-519d-3p, hsa-miR-526b-3p, hsa-miR-548ah-5p, hsa-miR-548c-3p, hsa-miR-5579-5p, hsa-miR-5583-3p, hsa-miR-5703, hsa-miR-584-5p, hsa-miR-605-3p, hsa-miR-6807-3p, hsa-miR-8076, hsa-miR-8485, hsa-miR-93-5p, hsa-miR-98-5p

microRNA set: TNFRSF21
